# regulation of developmental growth (GO:0048638)

Organism: Caenorhabditis elegans
Source: WormEnrichr library GO Biological Process 2018
Set type: genes annotated to a Gene Ontology biological process

Genes (62):
age-1, akt-1, akt-2, bec-1, bir-1, ceh-17, che-2, daf-11, daf-16, daf-22, daf-28, dhs-28, dma-1, dpy-2, dpy-30, dpy-5, drag-1, eat-2, eat-3, egl-3, egl-4, eif-2beta, fsn-1, gcy-12, gro-1,
ins-4, ins-6, kin-29, kpc-1, let-607, lin-59, mdt-15, mkk-4, mnr-1, nst-1, obr-3, odr-1, pde-2, pdk-1, pha-2, rad-8, rpm-1, sad-1, sax-7, sbp-1, sig-7, sma-5, spd-1, swan-1, tax-2,
tax-4, tfg-1, tin-10, tin-9.1, tin-9.2, ttx-3, unc-104, unc-51, unc-64, unc-69, unc-76, wts-1
